Organism: Mus musculus
Source: miEAA, GO Annotations indirect mature

microRNAs (9):
mmu-miR-26a-5p, mmu-miR-297a-5p, mmu-miR-3082-5p, mmu-miR-324-3p, mmu-miR-342-3p, mmu-miR-377-3p, mmu-miR-471-3p, mmu-miR-488-3p, mmu-miR-496a-3p

microRNA set: thioredoxin-disulfide reductase activity (GO:0004791)
